GO term: matrilin complex
Species: Rattus norvegicus
Database: Gene Ontology annotations
Description: A cartilage extracellular matrix complex that mediates interactions between major components of the extracellular matrix such as collagens and proteoglycans and contributes to their fibrillar network. Exists as an obligate homotrimer.
Identifier: GO:0120216
Parent terms: is a extracellular protein-containing complex; part of non-collagenous component of interstitial matrix
Aspect: cellular component
Evidence codes: IEA electronic annotation; ISO sequence orthology

Genes annotated directly: part of, IEA; ISO (4):
- Matn1 (matrilin 1)
- Matn4 (matrilin 4)
- Matn2 (matrilin 2)
- Matn3 (matrilin 3)
